Organism: Arabidopsis thaliana
Source: Plant Cistrome DAP-seq (O'Malley et al. 2016)
Assay: DAP-seq on PCR-amplified, unmethylated leaf genomic DNA
Peaks: 287
Target rule: peak summit from 1,000 bp upstream to 200 bp downstream of the gene start

Genes with a peak near their start (118):
ABCB29, ACR11, AGO2, AGP23, ALKBH2, AOX1A, AT1G04945, AT1G11540, AT1G11630, AT1G11640, AT1G11930, AT1G15810, AT1G20290, AT1G23390, AT1G26100, AT1G34315, AT1G47497, AT1G48750, AT1G51370, AT1G56500, AT1G65070, AT1G65080, AT1G65230, AT1G74929, AT1G75000,
AT1G78990, AT2G01010, AT2G01020, AT2G01021, AT2G01023, AT2G08986, AT2G13440, AT2G15580, AT2G16586, AT2G20360, AT2G25800, AT2G32415, AT2G32600, AT2G34970, AT2G35920, AT2G36430, AT3G01705, AT3G05570, AT3G07910, AT3G08630, AT3G08640, AT3G13780, AT3G19630, AT3G21215, AT3G26700,
AT3G28330, AT3G41979, AT3G44950, AT3G45880, AT3G50140, AT3G50790, AT3G55680, AT3G55690, AT3G57700, AT3G60200, AT3G60410, AT4G02820, AT4G13720, AT4G16215, AT4G16748, AT4G25170, AT4G31010, AT4G32250, AT5G03660, AT5G09560, AT5G10340, AT5G14680, AT5G16860, AT5G19050, AT5G22870,
AT5G55060, AT5G55580, AT5G60460, AT5G64320, AT5G67170, ATPUP13, B73, CAT5, CSLB01, CYCD5;1, E2F3, EIF2, ENO1, ENODL17, EPS1, EXO84B, FOLT1, GLT1, IMS1, LACS6, LBD11, MED22B, MGT4, MKK5, MS5,
NRT1.1, NTRA, OTP43, PDIL5-1, PEX13, PHB4, PME3, PP2-B1, RSW10, SHW1, SK20, SPPL4, SYN1, TERT, Tic20-I, TMN7, TRM25, UDG4

Regulon: ESE1 binding targets
Family: AP2EREBP
Product: Integrase-type DNA-binding superfamily protein
GEO sample: GSM1925114
